# Follicular dendritic cell tumor

Organism: Homo sapiens
Source: Enrichr library Rare Diseases GeneRIF ARCHS4 Predictions
Set type: genes associated with a disease
Resource: https://www.ncbi.nlm.nih.gov/gene/about-generif

Genes (200):
AOAH, LCP2, NFKB2, GRN, RNF19B, ADAM8, LILRB3, CYTH4, RAPGEF1, LILRB2, CHMP4B, BCL3, AMPD3, FGR, ARAP1, SOCS3, SIRPA, CD274, RUNX3, SQOR, EHD1, PIK3R5, NCF1, IRF7, GADD45B,
LSP1, DUSP2, TLR8, TCIRG1, TRAF1, CCR5, GPR132, ELF4, FCGRT, CTSZ, ACSL1, NCF2, GPSM3, IL27, VASP, HLA-A, SLC43A2, STXBP2, NFKB1, LYN, STK40, MGAT1, MX2, NCF1B, HLA-DRB1,
CTSS, PARP14, IFIH1, CD40, TYMP, PIM3, HLA-E, ZC3H12A, MOB3A, IFI30, MSC, SLC15A3, NINJ1, STX11, IRF5, CSF2RB, ARHGAP27, RELB, CYTH1, LACTB, CD68, IFNGR2, NFKBIE, ADPRH, ICAM1,
CYBA, GBP2, CCR1, TLR2, SMAP2, HCK, UNC93B1, LILRB4, C5AR1, EFHD2, TNFAIP8, PTPN1, PRKCD, MYO9B, HLA-B, IL4R, TNF, RELT, ZNFX1, PIK3AP1, SLAMF1, SPI1, ITGAX, ELL, LILRB1,
IL1RN, GRAMD1A, SIGLEC9, PLAUR, OAS2, ARHGAP30, NOD2, LITAF, LAPTM5, MAN2B1, EMILIN2, CH507-9B2.1, TGFB1, ARRB2, RFTN1, CD48, HELZ2, FMNL1, STAT6, TYK2, PTAFR, RAB35, TFEB, HCLS1, AP5B1,
SOD2, MAPKAPK2, CTSH, TNFRSF14, TNFSF9, OAS1, RHOG, IL10RA, NCF1C, SLAMF7, SH3BP1, VAV1, APOBR, TRIM25, TNFRSF1B, DUSP5, NADK, TNIP1, SECTM1, MMP19, GPR84, TOM1, PSAP, PTK2B, LGALS9,
ADORA2A, CD4, PARP10, SOCS1, ADGRE2, TMEM127, DOCK2, FBRS, SLC2A6, PML, MOB3C, PPP1R18, RPS6KA1, OGFR, IRF1, FMNL3, TICAM1, RASSF5, EHBP1L1, PILRA, SRC, CCRL2, KLF13, GMIP, TSPAN33,
AQP9, SIGLEC1, RIN3, MBD2, ARHGEF2, PFKFB3, PTPN6, N4BP1, LCP1, PLEK, NCKAP1L, DHX58, THEMIS2, PLEKHO1, CSK, TAP1, WAS, MYO1G, GNAI2, CD53, CEBPB, PLEKHO2, SBNO2, TNFAIP2, OSCAR
